Organism: Homo sapiens
Source: Rat Genome Database disease ontology annotations
Evidence codes: IAGP association of genotype and phenotype

Genes annotated directly (2):
- TMC6 (transmembrane channel like 6): IAGP from ClinVar; IAGP from ClinVar PMID:12426567; IAGP from ClinVar PMID:15042430; 3 more | susceptibility, IAGP from OMIM
- TMC8 (transmembrane channel like 8): IAGP from ClinVar PMID:25741868

Disease: Epidermodysplasia Verruciformis 1
Identifier: DOID:9004020
Synonyms: EV1
Parent terms: is a epidermodysplasia verruciformis
